microRNA set: DTX3L
Species: Homo sapiens
Database: miEAA, miRTarBase mature

microRNAs (50):
hsa-let-7a-5p hsa-let-7b-5p hsa-let-7c-5p hsa-let-7d-5p hsa-let-7e-5p hsa-let-7f-5p hsa-let-7g-5p hsa-let-7i-5p hsa-miR-1247-3p hsa-miR-1277-5p hsa-miR-129-5p hsa-miR-202-3p hsa-miR-21-5p hsa-miR-3606-3p hsa-miR-3622b-5p hsa-miR-3689d hsa-miR-377-5p hsa-miR-3973 hsa-miR-4252 hsa-miR-4282 hsa-miR-4458 hsa-miR-4500 hsa-miR-455-3p hsa-miR-4738-5p hsa-miR-4793-3p
hsa-miR-4795-5p hsa-miR-485-5p hsa-miR-488-3p hsa-miR-5009-3p hsa-miR-510-3p hsa-miR-5197-5p hsa-miR-520g-3p hsa-miR-520h hsa-miR-607 hsa-miR-6086 hsa-miR-6499-3p hsa-miR-6507-3p hsa-miR-6516-5p hsa-miR-665 hsa-miR-6746-5p hsa-miR-6771-5p hsa-miR-6807-5p hsa-miR-6851-5p hsa-miR-6884-5p hsa-miR-6888-5p hsa-miR-7162-3p hsa-miR-766-3p hsa-miR-7703 hsa-miR-7847-3p hsa-miR-98-5p
